# PMC4859332-mmc1.xlsx-human SIG-TRAF6 MEDIATED IRF7 ACTIVATION IN TLR7 8 OR 9 SIGNALING IRF7

Organism: Homo sapiens
Source: Enrichr library Rummagene transcription factors
Set type: gene sets mined from supplementary tables of open-access papers
Resource: https://rummagene.com/

Genes (12):
IRAK1, IRAK4, IRF7, MYD88, PEDS1, PEDS1-UBE2V1, TLR7, TLR8, TLR9, TRAF6, UBE2N, UBE2NL

Study: PMC4859332
